Disease: ectodermal dysplasia 14
Species: Danio rerio
Database: Alliance of Genome Resources disease annotations
Description: An ectodermal dysplasia characterized by scalp hypotrichosis and hypodontia that has material basis in homozygous or compound heterozygous mutation in the TSPEAR gene on chromosome 21q22.3.
Identifier: DOID:0111662
Synonyms: ECTD14; ECTN14; ECTODERMAL DYSPLASIA 14, HAIR/TOOTH TYPE WITH OR WITHOUT HYPOHIDROSIS; Ectodermal dysplasia-14 of the hair/tooth type; hypohidrotic/hair/tooth/nail type; TSPEAR-related disorder of tooth and hair follicle morphogenesis
Parent terms: is a autosomal recessive disease; is a ectodermal dysplasia
Evidence codes: IEA electronic annotation

Associated genes (2):
- tspeara (thrombospondin-type laminin G domain and EAR repeats a): implicated via orthology, IEA based on TSPEAR (Hsa)
- tspearb (thrombospondin-type laminin G domain and EAR repeats b): implicated via orthology, IEA based on TSPEAR (Hsa)
